# protein autoprocessing

Organism: Caenorhabditis elegans
Source: Gene Ontology annotations
Aspect: biological process
Evidence codes: IBA biological aspect of ancestor; IDA direct assay; IEA electronic annotation; IMP mutant phenotype; ISS sequence or structural similarity; NAS non-traceable author statement

Processing which a protein carries out itself. This involves actions such as the autolytic removal of residues to generate the mature form of the protein.

Genes annotated directly (8):
- ced-3 (Cell death protein 3 subunit p17): involved in, IDA PMID:16208361; IDA PMID:18776901; IDA PMID:19575016; IMP PMID:24065769; 2 more
- mig-17 (Metalloprotease mig-17): involved in, IMP PMID:17491590; IDA PMID:18637819
- myrf-1 (Myelin regulatory factor homolog 1, N-terminal): involved in, IEA; ISS; IBA
- myrf-2 (Myelin regulatory factor homolog 2, N-terminal): involved in, IEA; ISS; IBA
- tra-3 (Calpain-5): involved in, IDA PMID:10783162
- wrt-1 (Warthog protein 1 N-product): involved in, NAS PMID:8689684; IEA
- wrt-4 (Warthog protein 4 N-product): involved in, NAS PMID:8689684; IEA
- wrt-8 (Warthog protein 8 N-product): involved in, NAS PMID:8689684; IEA

Genes annotated directly: involved in, IEA (8):
qua-1 grd-1 wrt-6 grd-11 grd-2 wrt-7 hog-1 psd-1

Identifier: GO:0016540
Parent terms: is a protein processing
